# positive regulation of macrophage activation

Organism: Homo sapiens
Source: Gene Ontology annotations
Aspect: biological process
Evidence codes: IBA biological aspect of ancestor; IDA direct assay; IEA electronic annotation; IGI genetic interaction; IMP mutant phenotype; ISS sequence or structural similarity; TAS traceable author statement

Any process that stimulates, induces or increases the rate of macrophage activation.

Genes annotated directly (14):
- MIR145 (microRNA 145): acts upstream of, IDA PMID:30634164
- THBS1 (thrombospondin 1): involved in, IDA PMID:18757424
- CD200 (CD200 molecule): involved in, IGI with UniProtKB:P21272 PMID:26670206
- TLR6 (toll like receptor 6): involved in, ISS (part of positive regulation of inflammatory response); IEA
- CEBPA (CCAAT enhancer binding protein alpha): involved in, ISS (occurs in bone marrow macrophage); IEA
- HSPD1 (heat shock protein family D (Hsp60) member 1): involved in, IDA PMID:17164250
- LBP (lipopolysaccharide binding protein): involved in, IDA PMID:8409400; IBA
- TNIP2 (TNFAIP3 interacting protein 2): involved in, ISS; IEA
- SPACA3 (sperm acrosome associated 3): involved in, TAS PMID:11591365
- WNT5A (Wnt family member 5A): involved in, IMP PMID:18174455
- TLR4 (toll like receptor 4): involved in, ISS (part of positive regulation of inflammatory response); IEA
- IL33 (interleukin 33): acts upstream of or within, ISS (occurs in bone marrow macrophage) | involved in, IDA PMID:19841166; IBA; IEA
- IRGM (immunity related GTPase M): involved in, ISS
- KARS1 (lysyl-tRNA synthetase 1): involved in, IDA PMID:15851690; IBA

Genes annotated directly: involved in, IEA (7):
HAVCR2 IL10 IL13 IL33R IL4R JUND PLA2G4A

Complexes and other annotated entities (1):
- hsa-miR-155-5p: acts upstream of, ISS (part of cellular response to virus; occurs in myocardium; part of inflammatory response)

Further genes annotated to more specific terms (8):
- CCL3 (C-C motif chemokine ligand 3)
- LRRK2 (leucine rich repeat kinase 2)
- MIR142 (microRNA 142)
- MMP8 (matrix metallopeptidase 8)
- STAP1 (signal transducing adaptor family member 1)
- TAFA3 (TAFA chemokine like family member 3)
- TREM2 (triggering receptor expressed on myeloid cells 2)
- TTBK1 (tau tubulin kinase 1)

Identifier: GO:0043032
Synonyms: positive regulation of macrophage polarization; up regulation of macrophage activation; up-regulation of macrophage activation; upregulation of macrophage activation
Parent terms: is a positive regulation of leukocyte activation; is a regulation of macrophage activation
Regulates: positively regulates macrophage activation
Child terms with annotated genes: positive regulation of microglial cell activation (8)
